# small uterus

Organism: Mus musculus
Source: Mouse Genome Informatics, Mammalian Phenotype annotations of single-gene genotypes

reduced size of the female muscular organ of gestation

Genes whose perturbation gives this phenotype (53):
- Adamtsl3 (ADAMTS-like 3): Adamtsl3<em1(IMPC)Tcp>/Adamtsl3<em1(IMPC)Tcp>
- Adnp2 (ADNP homeobox 2): Adnp2<em3(IMPC)Tcp>/Adnp2<+>
- Ap3b1 (adaptor-related protein complex 3, beta 1 subunit): Ap3b1<pe>/Ap3b1<pe> PMID:32016796
- Aqp4 (aquaporin 4): Aqp4<tm1Gghu>/Aqp4<tm1Gghu> PMID:18976758
- Arid5b (AT-rich interaction domain 5B): Arid5b<tm1Pjh>/Arid5b<tm1Pjh> PMID:11483573
- Ash1l (ASH1 like histone lysine methyltransferase): Ash1l<Gt(AL0395)Wtsi>/Ash1l<Gt(AL0395)Wtsi> PMID:26333994
- Brd9 (bromodomain containing 9): Brd9<em1(IMPC)Tcp>/Brd9<+>
- Cep55 (centrosomal protein 55): Cep55<em1(IMPC)Tcp>/Cep55<+>
- Cftr (CF transmembrane conductance regulator): Cftr<tm1Unc>/Cftr<tm1Unc> PMID:18325992; Cftr<tm1Kth>/Cftr<tm1Kth> PMID:18325992
- Cyp19a1 (cytochrome P450, family 19, subfamily a, polypeptide 1): Cyp19a1<tm1Toda>/Cyp19a1<tm1Toda> PMID:11431142
- Cyp27b1 (cytochrome P450, family 27, subfamily b, polypeptide 1): Cyp27b1<tm1Dgo>/Cyp27b1<tm1Dgo> PMID:11416220
- Dop1a (DOP1 leucine zipper like protein A): Dop1a<em1(IMPC)Tcp>/Dop1a<em1(IMPC)Tcp>
- Ebf2 (early B cell factor 2): Ebf2<em1(IMPC)Mbp>/Ebf2<+>
- Edn2 (endothelin 2): Edn2<tm1Ywa>/Edn2<tm1Ywa> PMID:24763822
- Egr1 (early growth response 1): Egr1<tm1Pch>/Egr1<tm1Pch> PMID:9440815; Egr1<tm1b(NCOM)Mfgc>/Egr1<tm1b(NCOM)Mfgc>
- Esr1 (estrogen receptor 1 (alpha)): Esr1<tm1Ksk>/Esr1<tm1Ksk> PMID:11311804; Esr1<tm1Geog>/Esr1<tm1Geog> PMID:18339713; Esr1<tm2.1Gsc>/Esr1<tm2.1Gsc> PMID:19574448; 1 more
- Fancl (Fanconi anemia, complementation group L): Fancl<gcd>/Fancl<gcd> PMID:1924340; Fancl<tm1Ceb>/Fancl<tm1Ceb> PMID:12417526
- Fshb (follicle stimulating hormone beta): Fshb<tm1Zuk>/Fshb<tm1Zuk> PMID:9020850
- Fshr (follicle stimulating hormone receptor): Fshr<tm1Saco>/Fshr<tm1Saco> PMID:9811848; Fshr<tm1Saco>/Fshr<+> PMID:9811848
- G2e3 (G2/M-phase specific E3 ubiquitin ligase): G2e3<em1(IMPC)Tcp>/G2e3<em1(IMPC)Tcp>
- Ggh (gamma-glutamyl hydrolase): Ggh<em1(IMPC)Tcp>/Ggh<em1(IMPC)Tcp>
- Gnrh1 (gonadotropin releasing hormone 1): Gnrh1<hpg>/Gnrh1<hpg> PMID:198666
- Gramd2a (GRAM domain containing 2A): Gramd2a<em1(IMPC)Tcp>/Gramd2a<em1(IMPC)Tcp>
- Hmga2 (high mobility group AT-hook 2): Hmga2<pg>/Hmga2<pg> PMID:14794889
- Hsd17b4 (hydroxysteroid (17-beta) dehydrogenase 4): Hsd17b4<em1(IMPC)Tcp>/Hsd17b4<em1(IMPC)Tcp>; Hsd17b4<em1(IMPC)Tcp>/Hsd17b4<+>
- Kiss1 (KiSS-1 metastasis-suppressor): Kiss1<tm1Coll>/Kiss1<tm1Coll> PMID:17563351
- Kiss1r (KISS1 receptor): Kiss1r<tm1Coll>/Kiss1r<tm1Coll> PMID:14573733; Kiss1r<tm1Gstn>/Kiss1r<tm1Gstn> PMID:14652023
- Lepr (leptin receptor): Lepr<db>/Lepr<db> PMID:378276; Lepr<db-2J>/Lepr<db-2J> PMID:378276
- Lhx3 (LIM homeobox protein 3): Lhx3<tm1.1Sjr>/Lhx3<tm1.1Sjr> PMID:21149718
- Mink1 (misshapen-like kinase 1 (zebrafish)): Mink1<em1(IMPC)Tcp>/Mink1<em1(IMPC)Tcp>
- Nhlh2 (nescient helix loop helix 2): Nhlh2<tm1Irk>/Nhlh2<tm1Irk> PMID:9090387; Nhlh2<tm1Thbr>/Nhlh2<tm1Thbr> PMID:15470499; Nhlh2<tm1b(KOMP)Mbp>/Nhlh2<tm1b(KOMP)Mbp>
- Nhsl2 (NHS like 2): Nhsl2<em1(IMPC)Tcp>/Nhsl2<em1(IMPC)Tcp>
- Notum (notum palmitoleoyl-protein carboxylesterase): Notum<em1(IMPC)Tcp>/Notum<+>
- Npr2 (natriuretic peptide receptor 2): Npr2<tm1Gar>/Npr2<tm1Gar> PMID:15572448
- Nr2c2 (nuclear receptor subfamily 2, group C, member 2): Nr2c2<tm1Chc>/Nr2c2<tm1Chc> PMID:18174360
- Pgbd1 (piggyBac transposable element derived 1): Pgbd1<em1(IMPC)Tcp>/Pgbd1<em1(IMPC)Tcp>
- Phip (pleckstrin homology domain interacting protein): Phip<em1(IMPC)Tcp>/Phip<+>
- Phrf1 (PHD and ring finger domains 1): Phrf1<em1(IMPC)Tcp>/Phrf1<em1(IMPC)Tcp>
- Postn (periostin, osteoblast specific factor): Postn<tm1Sjc>/Postn<tm1Sjc> PMID:16314533
- Rbms1 (RNA binding motif, single stranded interacting protein 1): Rbms1<tm1Hiro>/Rbms1<tm1Hiro> PMID:11737267
- Rnf135 (ring finger protein 135): Rnf135<em1(IMPC)Tcp>/Rnf135<em1(IMPC)Tcp>
- Sacs (sacsin): Sacs<em1(IMPC)Tcp>/Sacs<em1(IMPC)Tcp>
- sims: sims/sims
- Slc29a3 (solute carrier family 29 (nucleoside transporters), member 3): Slc29a3<em1(IMPC)Mbp>/Slc29a3<em1(IMPC)Mbp>
- Snd1 (staphylococcal nuclease and tudor domain containing 1): Snd1<em1(IMPC)Tcp>/Snd1<+>
- Sp4 (trans-acting transcription factor 4): Sp4<tm1Sus>/Sp4<tm1Sus> PMID:11532028
- Timm13 (translocase of inner mitochondrial membrane 13): Timm13<em1(IMPC)Tcp>/Timm13<+>
- Trim13 (tripartite motif-containing 13): Trim13<em1(IMPC)Tcp>/Trim13<em1(IMPC)Tcp>
- Trim25 (tripartite motif-containing 25): Trim25<tm1Mura>/Trim25<tm1Mura> PMID:10518570
- Trp63 (transformation related protein 63): Trp63<tm1Fmc>/Trp63<+> PMID:12368184
- Wdr11 (WD repeat domain 11): Wdr11<Gt(Ayu21-KBW205)Imeg>/Wdr11<Gt(Ayu21-KBW205)Imeg> PMID:29263200
- Wnt7a (WNT family member 7A): Wnt7a<tm1Amc>/Wnt7a<tm1Amc> PMID:9790192
- Zc3h12b (zinc finger CCCH-type containing 12B): Zc3h12b<em1(IMPC)Tcp>/Zc3h12b<em1(IMPC)Tcp>

Further genes annotated to more specific terms (36):
Acvr2a Apc Bmal1 Cdk2 Cdkn1c Cenpb Cga Crtc1 Cyp7b1 E330023G01Rik Fancc Gata4 Ggt1 Gnrhr Hoxa Kdm5b Kl Lbr Lhb Lhcgr Lhx9 Lmx1a Mark2 Mirc33 Npc1
Nsmf Pax8 Prokr2 seb Sgpl1 Sirt1 Tacr3 Ube3a Vdr Vgf Whrn

Identifier: MP:0002637
Synonyms: decreased uterine size; decreased uterus size; reduced uterine size; reduced uterus size; small metra
Parent terms: is a abnormal uterus size
Child terms with annotated genes: uterus hypoplasia (16); uterus atrophy (10); decreased uterus weight (21); thin uterus (10)
